Organism: Homo sapiens
Source: Comparative Toxicogenomics Database

Marker or mechanism genes (162):
- ABCB1: PMID 21332314
- ACKR3: PMID 22180778
- ACSL1: PMID 16316942
- ACTB: PMID 16316942
- ACTG1: PMID 16316942
- ACTN4: PMID 12376462
- ADCY5: PMID 12376462
- ALCAM: PMID 16316942
- ANGPTL4: PMID 21489049
- ANXA1: PMID 12376462, 16316942
- ANXA4: PMID 16316942
- AQP1: PMID 12376462
- ATP5IF1: PMID 12376462, 16316942
- ATP7B: PMID 11802810, 12216079
- BASP1: PMID 12376462
- BCL2: PMID 10426811
- BCL2L1: PMID 10426811
- BRCA1 (BRCA1 DNA repair associated): PMID 12203372
- CAPZB: PMID 16316942
- CASK: PMID 12376462
- CCND1: PMID 12376462, 14522882, 16316942, 17173897
- CCNH: PMID 12606953
- CDC42: PMID 16316942
- CDH1: PMID 16316942, 17520682, 8075649
- CDK4: PMID 12376462, 14522882
- CDS1: PMID 16316942
- CNN3 (calponin 3): PMID 12376462
- COL5A1: PMID 12376462
- CORO1A: PMID 21489049
- CSN2: PMID 16316942, 9879772
- CSN3: PMID 16316942
- DBI: PMID 12376462
- DES: PMID 12376462
- DNMT1: PMID 21458988
- DNMT3B (DNA methyltransferase 3 beta): PMID 21458988
- DUSP6: PMID 16316942
- EEF1A1: PMID 12376462
- EFEMP1: PMID 12376462
- EGFR: PMID 15302576
- EIF5A: PMID 16316942
- ENO1: PMID 12376462
- EPCAM: PMID 16316942
- EPHX1 (epoxide hydrolase 1): PMID 12376462
- ESR1: PMID 15637090, 17173897
- ESR2: PMID 15637090
- EZR: PMID 12376462
- FABP4: PMID 16316942
- FHIT: PMID 16061637
- FN1: PMID 12376462
- FURIN: PMID 12376462, 16316942
- G0S2: PMID 16316942
- GATA3: PMID 16316942
- GATM: PMID 16316942
- GDA: PMID 12376462
- GGT1: PMID 12376462
- GLYCAM1: PMID 16316942
- GNAI2: PMID 16316942
- GSS (glutathione synthetase): PMID 12376462
- GSTP1: PMID 11196146
- GSTT1: PMID 20663906
- H3-3B: PMID 16316942
- HBA1: PMID 12376462
- HIF1A: PMID 19808899
- HNRNPA1: PMID 16316942
- HRAS: PMID 8185828
- ID3: PMID 12376462
- ID4: PMID 14633621
- IL6ST: PMID 12606953
- INSIG1: PMID 12376462
- KITLG: PMID 16316942
- KRAS: PMID 10545420, 20565773
- KRT5: PMID 12376462
- KRT71: PMID 16316942
- KYAT1 (kynurenine aminotransferase 1): PMID 20663906
- LGALS7: PMID 16316942
- LIN7A: PMID 12376462
- LPL: PMID 12376462
- LSR: PMID 12376462, 16316942
- LY96: PMID 22180778
- MDH2: PMID 12376462
- MERTK: PMID 19028587
- MET: PMID 20661229
- MGP: PMID 12376462, 16316942
- MIF: PMID 12376462
- MPZL1: PMID 16316942
- MRC2: PMID 16316942
- MT-CO1: PMID 12376462
- MYC: PMID 2228319
- NDN: PMID 21489049
- NSMF: PMID 12376462
- PADI4: PMID 12376462
- PDGFA: PMID 12376462, 16316942
- PEBP1: PMID 12376462
- PGAM1: PMID 16316942
- PGR: PMID 15637090
- PHB1: PMID 12376462
- PIK3R1: PMID 12606953
- PKM (pyruvate kinase M1/2): PMID 16316942
- PLAUR: PMID 15302576
- PLK2: PMID 12376462
- PPARA: PMID 11137312
- PRDX2: PMID 16316942
- PRLR: PMID 16316942, 17173897
- PSMA4: PMID 16316942
- PSME1: PMID 16316942
- PTBP1: PMID 12376462
- PTEN: PMID 9326929
- PTGS1 (prostaglandin-endoperoxide synthase 1): PMID 12189197
- PTGS2: PMID 10485483
- PTN: PMID 16316942
- RAN: PMID 12376462, 16316942
- RASA1: PMID 12606953
- RASGRF2: PMID 12606953
- RB1 (RB transcriptional corepressor 1): PMID 14522882
- RBP1: PMID 12376462
- RBP4: PMID 16316942
- RCN1: PMID 16316942
- RHOA: PMID 24816255
- RPL3: PMID 16316942
- RPL6: PMID 12376462
- RPS14: PMID 16316942
- S100A6: PMID 16316942
- S1PR1: PMID 12376462
- SCARB1: PMID 12376462
- SCD: PMID 12376462, 16316942
- SELENOP: PMID 12376462, 16316942
- SGK1: PMID 16316942
- SLC12A2: PMID 12376462
- SLC25A10: PMID 12376462
- SNCG: PMID 16316942
- SNRPD3 (small nuclear ribonucleoprotein D3 polypeptide): PMID 16316942
- SOD2: PMID 10853026, 11053990
- SOX9: PMID 16316942
- SPINT2: PMID 16316942
- SRSF2: PMID 16316942
- STAT3: PMID 16316942
- STAT5A: PMID 12376462, 16316942, 17173897
- STMN1: PMID 12376462
- TF: PMID 16316942, 9879772
- TGFBR2: PMID 10789724
- THRSP: PMID 16316942
- TKT (transketolase): PMID 12376462
- TLE4: PMID 12376462
- TLR4: PMID 22180778
- TMEM37: PMID 21489049
- TP53: PMID 17450239, 9626339
- TP53I3: PMID 21489049
- TP63: PMID 23271742
- TPM3: PMID 12376462, 16316942
- TRPS1: PMID 16316942
- TSC22D1: PMID 16316942
- TSHR: PMID 9062474
- TUBB2B (tubulin beta 2B class IIb): PMID 12376462
- TYMP: PMID 11103787, 12565868
- UBE2I: PMID 16316942
- UCP2: PMID 16316942
- URI1 (URI1 prefoldin like chaperone): PMID 21397856
- VAMP8: PMID 16316942
- VHL: PMID 16061637
- WAP: PMID 16316942
- XDH (xanthine dehydrogenase): PMID 12376462
- YWHAZ: PMID 12376462

Therapeutic target genes (4):
- CSF2 (colony stimulating factor 2): PMID 11605069
- CSF3 (colony stimulating factor 3): PMID 9018096
- OXT (oxytocin/neurophysin I prepropeptide): PMID 8647655
- TGFB1 (transforming growth factor beta 1): PMID 12417722

Disease: Carcinoma
Identifier: MESH:D002277
